microRNA set: Highly expressed in Endothelial cell kidney
Species: Rattus norvegicus
Database: miEAA, Cellular miRNAome Highly expressed mature

microRNAs (14):
- rno-miR-126a-5p
- rno-miR-92a-3p
- rno-let-7c-5p
- rno-miR-127-3p
- rno-miR-21-5p
- rno-miR-126a-3p
- rno-let-7f-5p
- rno-miR-22-3p
- rno-miR-10b-5p
- rno-miR-222-3p
- rno-miR-99b-5p
- rno-miR-10a-5p
- rno-miR-100-5p
- rno-miR-191a-5p
